# spinal cord commissural neuron specification

Organism: Danio rerio
Source: ZFIN single-gene phenotypes, by affected structure or process
Aspect: biological process

The process in which a cell becomes capable of differentiating autonomously into a commissural neuron in an environment that is neutral with respect to the developmental pathway.

Genes whose perturbation gives this phenotype (1):
- racgap1 (Rac GTPase activating protein 1): (arrested) racgap1<ta52a/ta52a> ZDB-PUB-160625-7

Identifier: GO:0021518
Parent terms: is a neuron fate specification; part of commissural neuron differentiation in spinal cord
